microRNA set: extracellular exosome assembly (GO:0071971)
Species: Homo sapiens
Database: miEAA, GO Annotations indirect mature

microRNAs (5):
- hsa-miR-106b-5p
- hsa-miR-125a-5p
- hsa-miR-24-3p
- hsa-miR-377-3p
- hsa-miR-9-5p
